ribonuclease T1 activity
Caenorhabditis elegans, Gene Ontology annotations

Catalysis of the endonucleolytic cleavage to nucleoside 3'-phosphates and 3'-phosphooligonucleotides ending in Gp with 2',3'-cyclic phosphate intermediates.

Identifier: GO:0046589
Synonyms: ribonuclease F1; RNase T1 activity
Parent terms: is a RNA endonuclease activity; is a phosphorus-oxygen lyase activity
Aspect: molecular function
Evidence codes: EXP inferred from experiment; IEA electronic annotation

Genes annotated directly (2):
- pgl-3 (Guanyl-specific ribonuclease pgl-3): enables, EXP PMID:26787882; IEA
- pgl-1 (Guanyl-specific ribonuclease pgl-1): enables, EXP PMID:26787882; IEA
